# Ambiguous Genitalia

Organism: Homo sapiens
Source: Enrichr library GeDiPNet 2023
Set type: genes associated with a disease
Resource: http://gedipnet.bicnirrh.res.in/

Genes (90):
- TGIF1 (TGFB induced factor homeobox 1)
- SRY (sex determining region Y)
- COX7B (cytochrome c oxidase subunit 7B)
- DHCR7 (7-dehydrocholesterol reductase)
- FOXH1 (forkhead box H1)
- HOXD13 (homeobox D13)
- DYNC2I2 (dynein 2 intermediate chain 2)
- TRIP13 (thyroid hormone receptor interactor 13)
- FGFR1 (fibroblast growth factor receptor 1)
- ZFPM2 (zinc finger protein, FOG family member 2)
- DYNC2H1 (dynein cytoplasmic 2 heavy chain 1)
- TSPYL1 (TSPY like 1)
- CRIPTO (cripto, EGF-CFC family member)
- PBX1 (PBX homeobox 1)
- FREM2 (FRAS1 related extracellular matrix 2)
- DMRT3 (doublesex and mab-3 related transcription factor 3)
- MYRF (myelin regulatory factor)
- NR3C1 (nuclear receptor subfamily 3 group C member 1)
- SOX3 (SRY-box transcription factor 3)
- GLI3 (GLI family zinc finger 3)
- ARX (aristaless related homeobox)
- BUB1 (BUB1 mitotic checkpoint serine/threonine kinase)
- TBC1D24 (TBC1 domain family member 24)
- GRIP1 (glutamate receptor interacting protein 1)
- GAS1 (growth arrest specific 1)
- ATRX (ATRX chromatin remodeler)
- MKS1 (MKS transition zone complex subunit 1)
- IFT81 (intraflagellar transport 81)
- TXNDC15 (thioredoxin domain containing 15)
- BUB3 (BUB3 mitotic checkpoint protein)
- CHD4 (chromodomain helicase DNA binding protein 4)
- TBX15 (T-box transcription factor 15)
- CTU2 (cytosolic thiouridylase subunit 2)
- CDON (cell adhesion associated, oncogene regulated)
- TNXB (tenascin XB)
- ZIC2 (Zic family zinc finger 2)
- CEP120 (centrosomal protein 120)
- WWOX (WW domain containing oxidoreductase)
- HSD3B2 (hydroxy-delta-5-steroid dehydrogenase, 3 beta- and steroid delta-isomerase 2)
- CEP57 (centrosomal protein 57)
- IFT80 (intraflagellar transport 80)
- DHCR24 (24-dehydrocholesterol reductase)
- GLI2 (GLI family zinc finger 2)
- FUZ (fuzzy planar cell polarity protein)
- MAP3K1 (mitogen-activated protein kinase kinase kinase 1)
- PHGDH (phosphoglycerate dehydrogenase)
- VANGL1 (VANGL planar cell polarity protein 1)
- POR (cytochrome p450 oxidoreductase)
- GATA4 (GATA binding protein 4)
- IRF6 (interferon regulatory factor 6)
- B9D1 (B9 domain containing 1)
- RIPK4 (receptor interacting serine/threonine kinase 4)
- DYNC2I1 (dynein 2 intermediate chain 1)
- BUB1B (BUB1 mitotic checkpoint serine/threonine kinase B)
- HSD17B3 (hydroxysteroid 17-beta dehydrogenase 3)
- SOX9 (SRY-box transcription factor 9)
- WDR35 (WD repeat domain 35)
- FZD2 (frizzled class receptor 2)
- LHCGR (luteinizing hormone/choriogonadotropin receptor)
- TWIST2 (twist family bHLH transcription factor 2)
- CYP19A1 (cytochrome P450 family 19 subfamily A member 1)
- BDNF (brain derived neurotrophic factor)
- CYB5A (cytochrome b5 type A)
- HCCS (holocytochrome c synthase)
- CILK1 (ciliogenesis associated kinase 1)
- CYP11B1 (cytochrome P450 family 11 subfamily B member 1)
- VAMP7 (vesicle associated membrane protein 7)
- NDUFB11 (NADH:ubiquinone oxidoreductase subunit B11)
- NR0B1 (nuclear receptor subfamily 0 group B member 1)
- AKR1C1 (aldo-keto reductase family 1 member C1)
- PSAT1 (phosphoserine aminotransferase 1)
- PAX6 (paired box 6)
- PTCH1 (patched 1)
- FRAS1 (Fraser extracellular matrix complex subunit 1)
- NR5A1 (nuclear receptor subfamily 5 group A member 1)
- SHH (sonic hedgehog signaling molecule)
- TOE1 (target of EGR1, exonuclease)
- DISP1 (dispatched RND transporter family member 1)
- SUFU (SUFU negative regulator of hedgehog signaling)
- NODAL (nodal growth differentiation factor)
- AKR1C2 (aldo-keto reductase family 1 member C2)
- FGF8 (fibroblast growth factor 8)
- AKR1C3 (aldo-keto reductase family 1 member C3)
- TRAIP (TRAF interacting protein)
- AKR1C4 (aldo-keto reductase family 1 member C4)
- CYP17A1 (cytochrome P450 family 17 subfamily A member 1)
- WT1 (WT1 transcription factor)
- SIX3 (SIX homeobox 3)
- DLL1 (delta like canonical Notch ligand 1)
- NEK1 (NIMA related kinase 1)
